Organism: Mus musculus
Source: miEAA, miRTarBase mature

microRNAs (1):
- mmu-miR-324-3p

microRNA set: Fam171b
